# bone pain

Organism: Homo sapiens
Source: Harmonizome dataset HPO Gene-Disease Associations
Set type: phenotype
Association: gene-phenotype associations by mapping disease genes to disease phenotypes
Measurement: association by data aggregation

An unpleasant sensation characterized by physical discomfort (such as pricking, throbbing, or aching) localized to bone. (Human Phenotype Ontology, HP_0002653)

Genes (41):
SLCO2A1, EXT1, IDH2, TNFRSF11A, POLE, TREM2, PTH1R, VDR, WNT1, SCARB2, CLCN5, DKK1, EXT2, PHEX, TCIRG1, WNT3A, HPGD, GBA1, NME1, LRP5, CA2, CTSK, SLC34A3, LEMD3, NOTCH2,
IDH1, PSMB8, GNAS, LPIN2, TRPS1, SNX10, TGFB1, TNFSF11, CLCN7, FGF23, SQSTM1, CYP2R1, TYROBP, PTPN11, AGXT, CYP27B1

Link: http://compbio.charite.de/hpoweb/showterm?id=HP:0002653
